GO Biological Process 2018
Organism: Caenorhabditis elegans
Source: WormEnrichr
Each entry lists genes annotated to a Gene Ontology biological process.

exos-2, exos-3, exos-4.1, exos-4.2, exos-7, exos-8, exos-9, crn-5 (U4 snRNA 3'-end processing (GO:0034475))
exos-2, exos-3, exos-7, exos-8, exos-9, gld-4 (nuclear polyadenylation-dependent tRNA catabolic process (GO:0071038))
cdc-25.1, cdc-25.2, cdc-25.3, cdc-25.4, skpt-1 (G2/M transition of mitotic cell cycle (GO:0000086))
kcc-3, nkcc-1, F10E7.9, B0303.11, T04B8.5, kcc-1, kcc-2 (chloride ion homeostasis (GO:0055064))
exos-2, exos-3, exos-7, exos-8, exos-9, gld-4 (nuclear polyadenylation-dependent rRNA catabolic process (GO:0071035))
unc-10, snt-1, snt-2, snt-3, snt-4, snt-5, snt-6, snt-7 (regulation of calcium ion-dependent exocytosis (GO:0017158))
prx-6, lonp-2, prx-5, F46F5.5, prx-1, prx-12, R13H4.6, C32D5.11 (protein targeting to peroxisome (GO:0006625))
apd-3, memb-1, memb-2, vps-54, vps-52, vti-1 (Golgi to vacuole transport (GO:0006896))
hop-1, pen-2, aph-2, aph-1, sel-12 (Notch receptor processing (GO:0007220))
rpt-3, rpt-2, rpt-1, rpt-6, C10G11.8, rpt-5, rpt-4, F56F11.4 (positive regulation of RNA polymerase II transcriptional preinitiation complex assembly (GO:0045899))
abhd-3.2, abhd-3.1, acdh-7, acdh-10, acdh-8 (medium-chain fatty acid catabolic process (GO:0051793))
Y47D3A.21, C11D2.7, eif-2gamma, eif-2D, drr-2 (formation of translation preinitiation complex (GO:0001731))
srp-7, srp-8, srp-6, timp-1, cri-2, srp-3, srp-1, srp-2 (negative regulation of endopeptidase activity (GO:0010951))
mgl-1, mgl-2, mgl-3, C30A5.10, dagl-2, F35H10.10 (G-protein coupled glutamate receptor signaling pathway (GO:0007216))
mcm-10, orc-1, evl-18, div-1, orc-5, cdc-7 (DNA replication initiation (GO:0006270))
rer-1, erd-2.2, C01F1.6, F26F2.7, erd-2.1 (maintenance of protein localization in endoplasmic reticulum (GO:0035437))
catp-1, catp-3, catp-2, nkb-1, nkb-2, nkb-3, eat-6, catp-4 (cellular sodium ion homeostasis (GO:0006883))
nimk-1, sesn-1, kin-29, nprl-2, nprl-3, aak-1, aak-2, depd-5 (negative regulation of TOR signaling (GO:0032007))
uaf-1, emb-5, phm-2, spk-1, rha-1, F13B12.1, sig-7 (regulation of mRNA processing (GO:0050684))
hpd-1, sup-18, bas-1, cat-2, cat-4, C31H2.4, pah-1 (tyrosine metabolic process (GO:0006570))
exos-2, exos-3, exos-4.1, exos-4.2, gld-4, crn-5 (polyadenylation-dependent snoRNA 3'-end processing (GO:0071051))
mvk-1, tdo-2, Y48B6A.13, hmgs-1, F32D8.13, acly-1, acly-2 (acetyl-CoA metabolic process (GO:0006084))
Y32F6B.1, Y70G10A.3, K02G10.5, F47E1.4, F21G4.1, F53B1.8, F47E1.2 (sodium-independent organic anion transport (GO:0043252))
npp-1, npp-19, imb-2, imb-3, ima-1, imb-1, npp-9 (NLS-bearing protein import into nucleus (GO:0006607))
mrg-1, cec-7, hat-1, ekl-4, sumv-2, elpc-4 (histone H4 acetylation (GO:0043967))
vha-16, rbc-1, unc-32, vha-7, vha-6, vha-5 (vacuolar acidification (GO:0007035))
tag-151, rps-21, nol-9, ZK1127.5, rrsr-1, rpsa-1, Y61A9LA.10 (endonucleolytic cleavage of tricistronic rRNA transcript (SSU-rRNA, 5.8S rRNA, LSU-rRNA) (GO:0000479))
ser-3, gar-3, mgl-3, acy-4, tyra-3, ser-6, ser-7, dop-3 (adenylate cyclase-inhibiting G-protein coupled receptor signaling pathway (GO:0007193))
sulp-8, sulp-1, sulp-2, sulp-3, sulp-4, sulp-5, sulp-6, sulp-7 (sulfate transmembrane transport (GO:1902358))
pck-1, pck-2, pck-3, tpi-1, gpi-1, fbp-1, pgk-1 (gluconeogenesis (GO:0006094))
nasp-1, ssl-1, nasp-2, zhit-1, vps-72 (histone exchange (GO:0043486))
Y53G8AR.8, B0564.6, fbxl-3, rbx-2, fbxl-1, skpt-1, fbxl-2, rbx-1 (SCF-dependent proteasomal ubiquitin-dependent protein catabolic process (GO:0031146))
dot-1.2, dot-1.3, dot-1.4, dot-1.5, D1053.2, dpy-30, R05G6.5, dot-1.1 (chromatin silencing at telomere (GO:0006348))
ebp-3, tac-1, ebp-2, ebp-1, exc-6 (regulation of microtubule polymerization or depolymerization (GO:0031110))
T01D1.4, mtrr-1, F42F12.4, K07E1.1, mthf-1, ahcy-1 (methionine metabolic process (GO:0006555))
algn-8, bus-8, srdf-3, algn-6, algn-12, algn-2, algn-11 (oligosaccharide-lipid intermediate biosynthetic process (GO:0006490))
gtf-2H1, cdk-12, xpb-1, cdk-9, gtf-2H3, gtf-2H4 (phosphorylation of RNA polymerase II C-terminal domain (GO:0070816))
sec-31, sec-23, sec-16A.1, npp-20, sec-16A.2 (COPII-coated vesicle budding (GO:0090114))
ZK632.12, ZK945.8, rcan-1, uri-1, mel-11, C07H6.2 (negative regulation of phosphatase activity (GO:0010923))
asm-1, asm-2, R05D11.9, spl-1, asm-3, C14H10.3, spl-3, spl-2 (sphingolipid catabolic process (GO:0030149))
